positive regulation of reactive oxygen species biosynthetic process
Macaca mulatta, Gene Ontology annotations

Any process that activates or increases the frequency, rate or extent of reactive oxygen species biosynthetic process.

Identifier: GO:1903428
Synonyms: positive regulation of reactive oxygen species anabolism; positive regulation of reactive oxygen species biosynthesis; positive regulation of reactive oxygen species formation; positive regulation of reactive oxygen species synthesis; up regulation of reactive oxygen species anabolism; up regulation of reactive oxygen species biosynthesis
Parent terms: is a positive regulation of biosynthetic process; is a regulation of reactive oxygen species biosynthetic process; is a positive regulation of reactive oxygen species metabolic process
Regulates: positively regulates reactive oxygen species biosynthetic process
Child terms with annotated genes: positive regulation of hydrogen peroxide biosynthetic process (3)
Aspect: biological process
Evidence codes: IEA electronic annotation

Genes annotated directly: involved in, IEA (5):
- TLR4 (toll like receptor 4)
- TLR6 (toll like receptor 6)
- CYBA (cytochrome b-245 alpha chain)
- ADGRB1 (adhesion G protein-coupled receptor B1)
- CD36 (CD36 molecule)

Further genes annotated to more specific terms (3):
DUOXA1 DUOXA2 ZNF205
